Organism: Drosophila melanogaster
Source: Alliance of Genome Resources curated wild-type expression

Genes expressed here (9):
- TyrR (Tyramine receptor): (third instar larval stage, in situ reporter) PMID:25743690
- CCHa2 (CCHamide-2): (third instar larval stage, immunohistochemistry) PMID:24098432
- Dg (Dystroglycan): (wandering third instar larval stage, immunohistochemistry) PMID:21943192
- hth (homothorax): (third instar larval stage, immunohistochemistry) PMID:23536569
- TyrRII (Tyramine receptor II): (third instar larval stage, in situ reporter) PMID:25743690
- anox (anorexia): (larval stage, in situ reporter) PMID:21917925
- exd (extradenticle): (third instar larval stage, immunohistochemistry) PMID:23536569
- Antp (Antennapedia): (third instar larval stage, immunohistochemistry) PMID:23536569
- Dys (Dystrophin): (wandering third instar larval stage, immunohistochemistry) PMID:21943192

Further genes annotated to more specific terms (3):
gcm, Ubx, hkb

Structure: larval thoracic neuromere
Any larval neuromere (FBbt:00001912) that is part of some thoracic segment (FBbt:00000016).
Identifier: FBbt:00111029
Parent terms: is a larval neuromere; is a thoracic neuromere; part of larval ventral nerve cord; part of larval thoracic segment
Child terms with annotated genes: larval thoracic A-subperineurial glial cell (2); larval prothoracic neuromere (1); larval mesothoracic neuromere (1); larval metathoracic neuromere (2)
